# Osseous ankylosis

Organism: Homo sapiens
Source: DisGeNET, all sources
Class: Acquired Abnormality

Score 0.1 to 0.3 (7):
ACVR1, ATP7A, EXT1, EXT2, PTH1R, RIPK4, SMOC1

Score below 0.1, mostly text-mined (3):
- IL17A (interleukin 17A)
- MMP9 (matrix metallopeptidase 9)
- PPM1A (protein phosphatase, Mg2+/Mn2+ dependent 1A)

UMLS: C0332790
